# TSPO

Organism: Homo sapiens
Source: Harmonizome dataset Pathway Commons Protein-Protein Interactions
Set type: interacting protein
Association: protein-protein associations from low-throughput or high-throughput protein-protein interaction data
Measurement: association by data aggregation

translocator protein (18kDa). Present mainly in the mitochondrial compartment of peripheral tissues, the protein encoded by this gene interacts with some benzodiazepines and has different affinities than its endogenous counterpart. The protein is a key factor in the flow of cholesterol into mitochondria to permit the initiation of steroid hormone synthesis. Alternatively spliced transcript variants have been reported; one of the variants lacks an internal exon and is considered non-coding, and the other variants encode the same protein. [provided by RefSeq, Feb 2012] (NCBI Entrez Gene Database, 706)

Genes (2):
UBC, TSPOAP1

Link: http://www.ncbi.nlm.nih.gov/gene/706
